GO0007243 intracellular protein kinase cascade
Rattus norvegicus, miEAA, miRWalk GO mature

microRNAs (3):
rno-miR-31a-5p rno-miR-24-3p rno-miR-290
